Organism: Mus musculus
Source: miEAA, miRTarBase mature

microRNAs (2):
mmu-let-7b-5p, mmu-miR-19b-3p

microRNA set: Rnf167
